Organism: Homo sapiens
Source: Harmonizome dataset Tabula Sapiens Gene-Cell Associations
Set type: cell type
Association: gene-cell type associations by differential expression of gene across cell types
Measurement: gene expression by RNA-seq

Genes (100):
- CPS1 (carbamoyl-phosphate synthase 1)
- MYBL1 (MYB proto-oncogene like 1)
- SLC22A1 (solute carrier family 22 member 1)
- SLC4A10 (solute carrier family 4 member 10)
- TTN (titin)
- CYP2C8 (cytochrome P450 family 2 subfamily C member 8)
- CYP2E1 (cytochrome P450 family 2 subfamily E member 1)
- PRPS2 (phosphoribosyl pyrophosphate synthetase 2)
- C5 (complement C5)
- ENO3 (enolase 3)
- APOB (apolipoprotein B)
- APOA1 (apolipoprotein A1)
- TPM1 (tropomyosin 1)
- EHHADH (enoyl-CoA hydratase and 3-hydroxyacyl CoA dehydrogenase)
- HPX (hemopexin)
- SLC38A4 (solute carrier family 38 member 4)
- CACNA2D2 (calcium voltage-gated channel auxiliary subunit alpha2delta 2)
- CFHR2 (complement factor H related 2)
- KHK (ketohexokinase)
- KLKB1 (kallikrein B1)
- ALDH8A1 (aldehyde dehydrogenase 8 family member A1)
- ALB (albumin)
- SERPINC1 (serpin family C member 1)
- PLG (plasminogen)
- AGMAT (agmatinase (putative))
- ASB2 (ankyrin repeat and SOCS box containing 2)
- APOF (apolipoprotein F)
- CSTB (cystatin B)
- SLC8A1 (solute carrier family 8 member A1)
- GATM (glycine amidinotransferase)
- RAB11FIP3 (RAB11 family interacting protein 3)
- ALPK2 (alpha kinase 2)
- TCAP (titin-cap)
- APOC1 (apolipoprotein C1)
- PBLD (phenazine biosynthesis like protein domain containing)
- KLRG1 (killer cell lectin like receptor G1)
- GNMT (glycine N-methyltransferase)
- MLLT11 (MLLT11 transcription factor 7 cofactor)
- SLC25A4 (solute carrier family 25 member 4)
- CRYZ (crystallin zeta)
- LAPTM4B (lysosomal protein transmembrane 4 beta)
- AK4 (adenylate kinase 4)
- OBSCN (obscurin, cytoskeletal calmodulin and titin-interacting RhoGEF)
- ACP5 (acid phosphatase 5, tartrate resistant)
- SULT2A1 (sulfotransferase family 2A member 1)
- ALDOB (aldolase, fructose-bisphosphate B)
- TDO2 (tryptophan 2,3-dioxygenase)
- PFKP (phosphofructokinase, platelet)
- EMC10 (ER membrane protein complex subunit 10)
- GSTM3 (glutathione S-transferase mu 3)
- FGL1 (fibrinogen like 1)
- DOK4 (docking protein 4)
- C8G (complement C8 gamma chain)
- AKR1B1 (aldo-keto reductase family 1 member B)
- HAMP (hepcidin antimicrobial peptide)
- ATP1B2 (ATPase Na+/K+ transporting subunit beta 2)
- AMDHD1 (amidohydrolase domain containing 1)
- LPCAT1 (lysophosphatidylcholine acyltransferase 1)
- CLIC3 (CLIC family member 3)
- CMBL (carboxymethylenebutenolidase homolog)
- ALDH1B1 (aldehyde dehydrogenase 1 family member B1)
- CCL18 (C-C motif chemokine ligand 18)
- PROC (protein C, inactivator of coagulation factors Va and VIIIa)
- ORM1 (orosomucoid 1)
- CRYL1 (crystallin lambda 1)
- CFHR1 (complement factor H related 1)
- SLC10A1 (solute carrier family 10 member 1)
- HSD17B6 (hydroxysteroid 17-beta dehydrogenase 6)
- BHMT2 (betaine--homocysteine S-methyltransferase 2)
- PKP2 (plakophilin 2)
- S100P (S100 calcium binding protein P)
- CFHR3 (complement factor H related 3)
- SC5D (sterol-C5-desaturase)
- ABCG2 (ATP binding cassette subfamily G member 2 (JR blood group))
- HPD (4-hydroxyphenylpyruvate dioxygenase)
- GCHFR (GTP cyclohydrolase I feedback regulator)
- SLC3A1 (solute carrier family 3 member 1)
- SLC6A13 (solute carrier family 6 member 13)
- WDR72 (WD repeat domain 72)
- RNF152 (ring finger protein 152)
- RND2 (Rho family GTPase 2)
- ADAM12 (ADAM metallopeptidase domain 12)
- MASP2 (MBL associated serine protease 2)
- PM20D1 (peptidase M20 domain containing 1)
- PPP1R12B (protein phosphatase 1 regulatory subunit 12B)
- SNTA1 (syntrophin alpha 1)
- NKX3-1 (NK3 homeobox 1)
- CDH2 (cadherin 2)
- NPW (neuropeptide W)
- FADS2 (fatty acid desaturase 2)
- VTN (vitronectin)
- BAAT (bile acid-CoA:amino acid N-acyltransferase)
- FDX1 (ferredoxin 1)
- RBPMS2 (RNA binding protein, mRNA processing factor 2)
- ISYNA1 (inositol-3-phosphate synthase 1)
- HOPX (HOP homeobox)
- SPINK1 (serine peptidase inhibitor Kazal type 1)
- NR2E3 (nuclear receptor subfamily 2 group E member 3)
- CYP3A4 (cytochrome P450 family 3 subfamily A member 4)
- ALDH4A1 (aldehyde dehydrogenase 4 family member A1)

Gene set: Liver-t cell
t cell from liver associated with CL_0000084 (Tabula Sapiens)
